Organism: Mus musculus
Source: miEAA, miRPathDB GO Biological process mature

microRNAs (7):
- mmu-miR-152-3p
- mmu-miR-582-5p
- mmu-miR-148b-3p
- mmu-miR-1960
- mmu-miR-148a-3p
- mmu-miR-7a-5p
- mmu-miR-1927

microRNA set: chloride transmembrane transport
